Organism: Homo sapiens
Source: Enrichr library GO Cellular Component 2026
Set type: genes annotated to a Gene Ontology cellular component
Resource: http://www.geneontology.org/

Genes (27):
- ACTL6A (actin like 6A)
- ACTR5 (actin related protein 5)
- ACTR6 (actin related protein 6)
- ACTR8 (actin related protein 8)
- ANP32E (acidic nuclear phosphoprotein 32 family member E)
- BRD8 (bromodomain containing 8)
- CFDP1 (chromatin remodeling protein CFDP1)
- DMAP1 (DNA methyltransferase 1 associated protein 1)
- EP400 (E1A binding protein p400)
- ING3 (inhibitor of growth family member 3)
- INO80 (INO80 complex ATPase subunit)
- INO80B (INO80 complex subunit B)
- INO80C (INO80 complex subunit C)
- INO80E (INO80 complex subunit E)
- KAT5 (lysine acetyltransferase 5)
- MCRS1 (microspherule protein 1)
- NFRKB (nuclear factor related to kappaB binding protein)
- RUVBL1 (RuvB like AAA ATPase 1)
- RUVBL2 (RuvB like AAA ATPase 2)
- SRCAP (Snf2 related CREBBP activator protein)
- TFPT (TCF3 fusion partner)
- TRRAP (transformation/transcription domain associated protein)
- UCHL5 (ubiquitin C-terminal hydrolase L5)
- VPS72 (vacuolar protein sorting 72 homolog)
- YY1 (YY1 transcription factor)
- YY1AP1 (YY1 associated protein 1)
- ZNHIT1 (zinc finger HIT-type containing 1)

Gene list: INO80-type Complex (GO:0097346)
